# Monomelic Amyotrophy

Organism: Homo sapiens
Source: Rat Genome Database disease ontology annotations
Evidence codes: IAGP association of genotype and phenotype

Genes annotated directly (3):
- ARPP21 (cAMP regulated phosphoprotein 21): IAGP from ClinVar
- RYR3 (ryanodine receptor 3): IAGP from ClinVar PMID:25741868
- SLIT1 (slit guidance ligand 1): IAGP from ClinVar

Identifier: DOID:9007330
Synonyms: Hirayama disease; juvenile nonprogressive spinal muscular atrophy
Parent terms: is a childhood spinal muscular atrophy
